# Sox2 (SRY (sex determining region Y)-box 2) (part 4 of 5)

Organism: Mus musculus
Source: TFLink, small- and large-scale evidence

Targets, continued:
Pan2, Pan3, Pank1, Pank2, Pank3, Pank4, Panx1, Panx2, Paox, Papln, Papola, Papolb, Papolg, Pappa, Pappa2, Papss1, Paqr3, Paqr4, Paqr5, Paqr6, Paqr7, Paqr8, Paqr9, Pard3, Pard3b,
Pard6a, Pard6b, Pard6g, Parg, Park7, Parl, Parm1, Parn, Parp10, Parp11, Parp12, Parp14, Parp16, Parp2, Parp3, Parp4, Parp6, Parp8, Parp9, Parpbp, Pars2, Parva, Parvb, Parvg, Pask,
Pate1, Pate10, Pate13, Pate14, Pate2, Patj, Patl1, Patl2, Patz1, Pawr, Pax1, Pax2, Pax3, Pax4, Pax5, Pax6, Pax7, Pax8, Pax9, Paxbp1, Paxip1, Paxx, Pbdc1, Pbk, Pbld1,
Pbld2, Pbp2, Pbrm1, Pbx1, Pbx2, Pbx3, Pbx4, Pbxip1, Pcbd1, Pcbd2, Pcbp1, Pcbp2, Pcbp3, Pcbp4, Pcca, Pccb, Pcdh1, Pcdh10, Pcdh11x, Pcdh12, Pcdh15, Pcdh17, Pcdh18, Pcdh19, Pcdh20,
Pcdh7, Pcdh8, Pcdh9, Pcdha1, Pcdha10, Pcdha11, Pcdha12, Pcdha2, Pcdha3, Pcdha4, Pcdha4b, Pcdha5, Pcdha7, Pcdha8, Pcdha9, Pcdhac1, Pcdhac2, Pcdhb1, Pcdhb11, Pcdhb13, Pcdhb14, Pcdhb15, Pcdhb17, Pcdhb19, Pcdhb2,
Pcdhb21, Pcdhb4, Pcdhb5, Pcdhb6, Pcdhb7, Pcdhb8, Pcdhb9, Pcdhga1, Pcdhga11, Pcdhga2, Pcdhga3, Pcdhga4, Pcdhga5, Pcdhga6, Pcdhga7, Pcdhga8, Pcdhga9, Pcdhgb1, Pcdhgb2, Pcdhgb4, Pcdhgb5, Pcdhgb6, Pcdhgb7, Pcdhgc3, Pcdhgc4,
Pcdhgc5, Pced1a, Pced1b, Pcf11, Pcgf1, Pcgf2, Pcgf3, Pcgf5, Pcgf6, Pcid2, Pcif1, Pck1, Pck2, Pclaf, Pclo, Pcm1, Pcmt1, Pcmtd1, Pcmtd2, Pcna, Pcnp, Pcnt, Pcnx1, Pcnx2, Pcnx3,
Pcnx4, Pcolce, Pcolce2, Pcp4, Pcp4l1, Pcsk1, Pcsk1n, Pcsk2, Pcsk4, Pcsk5, Pcsk6, Pcsk7, Pcsk9, Pctp, Pcx, Pcyox1, Pcyox1l, Pcyt1a, Pcyt1b, Pcyt2, Pdap1, Pdcd1, Pdcd10, Pdcd11, Pdcd1lg2,
Pdcd2, Pdcd2l, Pdcd4, Pdcd5, Pdcd6, Pdcd6ip, Pdcd7, Pdcl, Pdcl2, Pdcl3, Pde10a, Pde11a, Pde12, Pde1a, Pde1b, Pde1c, Pde3b, Pde4a, Pde4b, Pde4c, Pde4d, Pde4dip, Pde5a, Pde6a, Pde6b,
Pde6d, Pde6g, Pde7a, Pde7b, Pde8a, Pde8b, Pde9a, Pdf, Pdgfa, Pdgfb, Pdgfc, Pdgfd, Pdgfra, Pdgfrb, Pdgfrl, Pdha1, Pdhb, Pdhx, Pdia2, Pdia3, Pdia4, Pdia5, Pdia6, Pdik1l, Pdk1,
Pdk2, Pdk3, Pdk4, Pdlim1, Pdlim2, Pdlim3, Pdlim4, Pdlim5, Pdlim7, Pdp1, Pdp2, Pdpk1, Pdpn, Pdpr, Pdrg1, Pds5a, Pds5b, Pdss1, Pdss2, Pdx1, Pdxdc1, Pdxk, Pdxp, Pdyn, Pdzd11,
Pdzd2, Pdzd4, Pdzd7, Pdzd8, Pdzd9, Pdzk1, Pdzk1ip1, Pdzph1, Pdzrn3, Pdzrn4, Pea15a, Peak1, Pear1, Pebp1, Pecam1, Pecr, Peds1, Pef1, Peg10, Peg12, Peg3, Peli1, Peli2, Peli3, Pelo,
Pelp1, Pemt, Penk, Pepd, Pepf, Per1, Per2, Per3, Perm1, Perp, Pes1, Pet100, Pet117, Pex1, Pex10, Pex11a, Pex11b, Pex11g, Pex12, Pex13, Pex14, Pex16, Pex19, Pex26, Pex3,
Pex5, Pex5l, Pex6, Pex7, Pfas, Pfdn1, Pfdn2, Pfdn4, Pfdn5, Pfdn6, Pfkfb1, Pfkfb2, Pfkfb3, Pfkfb4, Pfkl, Pfkm, Pfkp, Pfn1, Pfn2, Pfn3, Pfn4, Pgam1, Pgam2, Pgam5, Pgap1,
Pgap2, Pgap3, Pgap4, Pgap6, Pgbd1, Pgbd5, Pgc, Pgd, Pgf, Pgghg, Pggt1b, Pgk1, Pgls, Pglyrp1, Pglyrp4, Pgm1, Pgm2, Pgm2l1, Pgm3, Pgm5, Pgp, Pgpep1, Pgpep1l, Pgr, Pgr15l,
Pgrmc1, Pgrmc2, Pgs1, Phactr1, Phactr2, Phactr3, Phactr4, Phax, Phb1, Phb2, Phc2, Phc3, Pheta1, Pheta2, Phf1, Phf10, Phf11, Phf12, Phf13, Phf14, Phf19, Phf2, Phf20, Phf20l1, Phf21a,
Phf21b, Phf23, Phf24, Phf3, Phf5a, Phf6, Phf7, Phf8, Phgdh, Phgr1, Phip, Phka1, Phka2, Phkb, Phkg1, Phkg2, Phlda1, Phlda2, Phlda3, Phldb1, Phldb2, Phldb3, Phlpp1, Phlpp2, Phospho1,
Phospho2, Phox2a, Phox2b, Phpt1, Phrf1, Phtf1, Phtf2, Phxr2, Phyh, Phyhd1, Phyhip, Phyhipl, Phykpl, Pi15, Pi16, Pi4k2a, Pi4k2b, Pi4ka, Pi4kb, Pianp, Pias1, Pias2, Pias3, Pias4, Pibf1,
Picalm, Pick1, Pid1, Pidd1, Pierce2, Piezo1, Piezo2, Pif1, Piga, Pigb, Pigc, Pigf, Pigg, Pigh, Pigk, Pigl, Pigm, Pign, Pigo, Pigp, Pigq, Pigr, Pigs, Pigt, Pigu,
Pigv, Pigw, Pigx, Pigyl, Pigz, Pih1d1, Pih1d2, Pik3ap1, Pik3c2a, Pik3c2b, Pik3c2g, Pik3c3, Pik3ca, Pik3cb, Pik3cd, Pik3cg, Pik3ip1, Pik3r1, Pik3r2, Pik3r3, Pik3r4, Pik3r5, Pik3r6, Pikfyve, Pilra,
Pilrb2, Pim2, Pim3, Pimreg, Pin1, Pin4, Pink1, Pinlyp, Pinx1, Pip4k2a, Pip4k2b, Pip4k2c, Pip4p1, Pip4p2, Pip5k1a, Pip5k1b, Pip5k1c, Pip5kl1, Pipox, Pir, Pirt, Pisd, Pithd1, Pitpna, Pitpnb,
Pitpnc1, Pitpnm1, Pitpnm2, Pitpnm3, Pitrm1, Pitx1, Pitx2, Pitx3, Piwil1, Piwil2, Piwil4, Pja1, Pja2, Pjvk, Pkd1, Pkd1l1, Pkd1l2, Pkd1l3, Pkd2, Pkd2l1, Pkd2l2, Pkdcc, Pkdrej, Pkhd1l1, Pkia,
Pkib, Pkig, Pklr, Pkm, Pkmyt1, Pkn1, Pkn2, Pkn3, Pknox1, Pknox2, Pkp1, Pkp2, Pkp3, Pkp4, Pla1a, Pla2g10, Pla2g12a, Pla2g12b, Pla2g15, Pla2g1b, Pla2g2c, Pla2g2d, Pla2g2e, Pla2g2f, Pla2g3,
Pla2g4a, Pla2g4b, Pla2g4c, Pla2g4e, Pla2g4f, Pla2g5, Pla2g6, Pla2g7, Pla2r1, Plaa, Plaat1, Plaat3, Plaat5, Plac8, Plag1, Plagl1, Plagl2, Plat, Platr25, Plau, Plaur, Plb1, Plbd1, Plbd2, Plcb1,
Plcb2, Plcb3, Plcb4, Plcd1, Plcd3, Plcd4, Plce1, Plcg1, Plcg2, Plch1, Plch2, Plcl1, Plcl2, Plcxd1, Plcxd2, Plcxd3, Pld1, Pld2, Pld3, Pld4, Pld5, Pld6, Plec, Plek, Plek2,
Plekha1, Plekha2, Plekha3, Plekha4, Plekha5, Plekha6, Plekha7, Plekha8, Plekhb1, Plekhb2, Plekhd1, Plekhf1, Plekhf2, Plekhg1, Plekhg2, Plekhg3, Plekhg4, Plekhg5, Plekhg6, Plekhh1, Plekhh2, Plekhh3, Plekhj1, Plekhm1, Plekhm2,
Plekhm3, Plekho1, Plekho2, Plekhs1, Plet1, Plgrkt, Plin2, Plin3, Plin4, Plin5, Plk1, Plk2, Plk3, Plk4, Plk5, Pllp, Plod1, Plod2, Plod3, Plp1, Plp2, Plpbp, Plpp1, Plpp2, Plpp3,
Plpp4, Plpp5, Plpp6, Plpp7, Plppr1, Plppr2, Plppr3, Plppr4, Plppr5, Plrg1, Pls1, Pls3, Plscr1, Plscr1l1, Plscr2, Plscr3, Pltp, Plvap, Plxdc1, Plxdc2, Plxna1, Plxna2, Plxna3, Plxna4, Plxnb1,
Plxnb2, Plxnb3, Plxnc1, Plxnd1, Pm20d1, Pm20d2, Pmaip1, Pmch, Pmel, Pmepa1, Pmf1, Pmis2, Pml, Pmm1, Pmm2, Pmp2, Pmp22, Pmpca, Pmpcb, Pms1, Pms2, Pmvk, Pnck, Pnisr, Pnkd,
Pnkp, Pnldc1, Pnliprp1, Pnliprp2, Pnma1, Pnma2, Pnma5, Pnma8a, Pnma8b, Pnmt, Pnn, Pno1, Pnoc, Pnp, Pnp2, Pnpla1, Pnpla2, Pnpla3, Pnpla5, Pnpla6, Pnpla7, Pnpla8, Pnpo, Pnpt1, Pnrc1,
Pnrc2, Poc1a, Poc1b, Poc5, Podn, Podnl1, Podxl, Podxl2, Pof1b, Pofut1, Pofut2, Pofut4, Pogk, Poglut1, Poglut2, Poglut3, Pogz, Pola1, Pola2, Polb, Pold1, Pold2, Pold3, Pold4, Poldip2,
Poldip3, Pole, Pole2, Pole3, Pole4, Polg, Polg2, Polh, Poli, Polk, Poll, Polm, Poln, Polq, Polr1a, Polr1b, Polr1c, Polr1d, Polr1e, Polr1f, Polr1g, Polr1h, Polr1has, Polr2a, Polr2b,
Polr2c, Polr2d, Polr2e, Polr2f, Polr2g, Polr2h, Polr2i, Polr2j, Polr2k, Polr2l, Polr2m, Polr3a, Polr3b, Polr3c, Polr3d, Polr3e, Polr3f, Polr3g, Polr3gl, Polr3h, Polr3k, Polrmt, Pom121, Pom121l12, Pom121l2,
Pomc, Pomgnt1, Pomgnt2, Pomk, Pomp, Pomt1, Pomt2, Pon1, Pon2, Pon3, Pop1, Pop4, Pop5, Pop7, Popdc1, Popdc2, Popdc3, Por, Porcn, Postn, Pot1a, Pot1b, Potefam1, Pou1f1, Pou2af1,
Pou2af3, Pou2f1, Pou2f2, Pou3f1, Pou3f2, Pou3f3, Pou3f4, Pou4f1, Pou4f2, Pou4f3, Pou5f1, Pou5f2, Pou6f1, Pou6f2, Ppa1, Ppa2, Ppan, Ppara, Ppard, Ppargc1a, Ppargc1b, Ppat, Ppbp, Ppcdc, Ppcs,
Ppdpf, Ppef2, Ppfia1, Ppfia2, Ppfia3, Ppfia4, Ppfibp1, Ppfibp2, Pphln1, Ppia, Ppib, Ppic, Ppid, Ppie, Ppif, Ppig, Ppih, Ppil1, Ppil2, Ppil3, Ppil4, Ppil6, Ppip5k1, Ppip5k2, Ppl,
Ppm1a, Ppm1b, Ppm1d, Ppm1e, Ppm1f, Ppm1g, Ppm1h, Ppm1j, Ppm1k, Ppm1l, Ppm1m, Ppm1n, Ppme1, Ppox, Ppp1ca, Ppp1cb, Ppp1cc, Ppp1r10, Ppp1r11, Ppp1r12a, Ppp1r12b, Ppp1r12c, Ppp1r13b, Ppp1r13l, Ppp1r14a,
Ppp1r14b, Ppp1r14bl, Ppp1r14c, Ppp1r14d, Ppp1r15a, Ppp1r15b, Ppp1r16a, Ppp1r16b, Ppp1r17, Ppp1r18, Ppp1r1a, Ppp1r1b, Ppp1r1c, Ppp1r2, Ppp1r21, Ppp1r26, Ppp1r27, Ppp1r35, Ppp1r36, Ppp1r36dn, Ppp1r37, Ppp1r3b, Ppp1r3c, Ppp1r3d, Ppp1r3e,
Ppp1r3f, Ppp1r3g, Ppp1r42, Ppp1r7, Ppp1r8, Ppp1r9a, Ppp1r9b, Ppp2ca, Ppp2cb, Ppp2r1a, Ppp2r1b, Ppp2r2a, Ppp2r2b, Ppp2r2c, Ppp2r2d, Ppp2r3a, Ppp2r3c, Ppp2r3d, Ppp2r5a, Ppp2r5b, Ppp2r5c, Ppp2r5d, Ppp2r5e, Ppp3ca, Ppp3cb,
Ppp3cc, Ppp3r1, Ppp3r2, Ppp4c, Ppp4r1, Ppp4r2, Ppp4r3a, Ppp4r3b, Ppp4r4, Ppp5c, Ppp6c, Ppp6r1, Ppp6r2, Ppp6r3, Pprc1, Ppt1, Ppt2, Pptc7, Ppwd1, Ppy, Pqbp1, Pradc1, Praf2, Prag1, Pram1,
Pramel1, Pramel12, Pramel13, Pramel6, Pramel7, Prc1, Prcc, Prcd, Prcp, Prdm1, Prdm10, Prdm11, Prdm12, Prdm13, Prdm14, Prdm15, Prdm16, Prdm2, Prdm4, Prdm5, Prdm6, Prdm8, Prdm9, Prdx1, Prdx2,
Prdx3, Prdx4, Prdx5, Prdx6, Preb, Prelid1, Prelid2, Prelid3a, Prelid3b, Prelp, Prep, Prepl, Prex1, Prex2, Prf1, Prg2, Prg4, Prickle1, Prickle2, Prickle3, Prickle4, Prim1, Prim2, Prima1, Primpol,
Prkaa1, Prkaa2, Prkab1, Prkab2, Prkaca, Prkacb, Prkag1, Prkag2, Prkag3, Prkar1a, Prkar1b, Prkar2a, Prkar2b, Prkca, Prkcb, Prkcd, Prkce, Prkcg, Prkch, Prkci, Prkcq, Prkcsh, Prkcz, Prkd1, Prkd2,
Prkd3, Prkdc, Prkg1, Prkg2, Prkn, Prkra, Prkrip1, Prkx, Prl3c1, Prl6a1, Prl7c1, Prl8a1, Prl8a2, Prlhr, Prlr, Prm1, Prm2, Prm3, Prmt2, Prmt3, Prmt5, Prmt6, Prmt7, Prmt8, Prmt9,
Prn, Prnd, Prnp, Prob1, Proc, Proca1, Procr, Prodh, Prodh2, Prok1, Prok2, Prokr1, Prom1, Prom2, Prop1, Prorp, Prorsd1, Pros1, Proser1, Proser2, Proser3, Prox1, Prox2, Proz, Prpf18,
Prpf19, Prpf3, Prpf31, Prpf38a, Prpf38b, Prpf39, Prpf4, Prpf40a, Prpf40b, Prpf4b, Prpf6, Prpf8, Prph, Prph2, Prps1, Prps1l3, Prps2, Prpsap1, Prpsap2, Prr11, Prr12, Prr13, Prr14, Prr14l, Prr15,
Prr15l, Prr16, Prr18, Prr19, Prr23a1, Prr23a2, Prr23a3, Prr29, Prr3, Prr30, Prr33, Prr35, Prr36, Prr5, Prr5l, Prr7, Prrc1, Prrc2a, Prrc2b, Prrc2c, Prrg1, Prrg2, Prrg3, Prrg4, Prrt1,
Prrt1b, Prrt2, Prrt3, Prrt4, Prrx1, Prrx2, Prss12, Prss16, Prss23, Prss27, Prss28, Prss3, Prss32, Prss33, Prss34, Prss35, Prss36, Prss37, Prss38, Prss39, Prss41, Prss42, Prss44, Prss45, Prss46,
Prss47, Prss48, Prss50, Prss51, Prss52, Prss53, Prss55, Prss56, Prss57, Prss8, Prtg, Prtn3, Prune1, Prune2, Prx, Prxl2a, Prxl2b, Prxl2c, Psap, Psapl1, Psat1, Psca, Psd, Psd2, Psd3,
Psd4, Psen1, Psen2, Psenen, Psg16, Psg19, Psg25, Psg28, Psip1, Pskh1, Psma1, Psma2, Psma3, Psma4, Psma5, Psma6, Psma7, Psma8, Psmb1, Psmb2, Psmb3, Psmb4, Psmb5, Psmb6, Psmb7,
Psmb8, Psmb9, Psmc1, Psmc2, Psmc3, Psmc3ip, Psmc4, Psmc5, Psmc6, Psmd1, Psmd10, Psmd11, Psmd12, Psmd13, Psmd14, Psmd2, Psmd3, Psmd4, Psmd5, Psmd6, Psmd7, Psmd8, Psmd9, Psme1, Psme2,
Psme3, Psme3ip1, Psme4, Psmf1, Psmg1, Psmg2, Psmg3, Psmg4, Psors1c2, Pspc1, Psph, Pspn, Psrc1, Pstk, Pstpip1, Pstpip2, Ptafr, Ptbp1, Ptbp2, Ptbp3, Ptcd1, Ptcd2, Ptcd3, Ptch1, Ptch2,
Ptchd1, Ptchd1as, Ptchd3, Ptchd4, Ptdss1, Ptdss2, Pten, Pter, Ptf1a, Ptgdr, Ptgdr2, Ptgds, Ptger2, Ptger3, Ptger4, Ptges, Ptges2, Ptges3, Ptges3l, Ptgfr, Ptgfrn, Ptgis, Ptgr1, Ptgr2, Ptgr3,
Ptgs1, Ptgs2, Pth1r, Pth2, Pth2r, Pthlh, Ptk2, Ptk2b, Ptk6, Ptk7, Ptma, Ptms, Ptn, Ptov1, Ptp4a1, Ptp4a2, Ptp4a3, Ptpa, Ptpdc1, Ptpn1, Ptpn11, Ptpn12, Ptpn13, Ptpn14, Ptpn18,
Ptpn2, Ptpn20, Ptpn21, Ptpn22, Ptpn23, Ptpn3, Ptpn4, Ptpn5, Ptpn6, Ptpn7, Ptpn9, Ptpra, Ptprb, Ptprcap, Ptprd, Ptpre, Ptprf, Ptprg, Ptprh, Ptprj, Ptprk, Ptprm, Ptprn, Ptprn2, Ptpro,
Ptprr, Ptprs, Ptprt, Ptpru, Ptprz1, Ptrh1, Ptrh2, Ptrhd1, Pts, Pttg1, Pttg1ip, Pttg1ip2, Ptx3, Ptx4, Pudp, Puf60, Pum1, Pum2, Pum3, Pura, Purb, Purg, Pus1, Pus10, Pus3,
Pus7, Pus7l, Pusl1, Pvalb, Pvr, Pwp1, Pwp2, Pwwp2a, Pwwp2b, Pwwp3a, Pwwp3b, Pxdc1, Pxdn, Pxk, Pxmp2, Pxmp4, Pxn, Pxt1, Pxylp1, Pycard, Pycr1, Pycr2, Pycr3, Pygb, Pygl,
Pygm, Pygo1, Pygo2, Pym1, Pyroxd1, Pyroxd2, Pyurf, Qars1, Qdpr, Qki, Qng1, Qpct, Qpctl, Qprt, Qrfp, Qrfpr, Qrfprl, Qrich1, Qrich2, Qrsl1, Qser1, Qsox1, Qsox2, Qtgal, Qtman,
Qtrt1, Qtrt2, R3hcc1, R3hcc1l, R3hdm1, R3hdm2, R3hdm4, R3hdml, Rab10, Rab11a, Rab11b, Rab11fip1, Rab11fip2, Rab11fip3, Rab11fip4, Rab11fip5, Rab12, Rab13, Rab14, Rab15, Rab17, Rab18, Rab19, Rab1a, Rab1b,
Rab21, Rab22a, Rab23, Rab24, Rab25, Rab26, Rab27a, Rab27b, Rab28, Rab29, Rab2a, Rab2b, Rab30, Rab31, Rab32, Rab33a, Rab33b, Rab34, Rab35, Rab36, Rab37, Rab38, Rab39a, Rab39b, Rab3a,
Rab3b, Rab3c, Rab3d, Rab3gap1, Rab3gap2, Rab3il1, Rab3ip, Rab40b, Rab40c, Rab42, Rab43, Rab44, Rab4a, Rab4b, Rab5a, Rab5b, Rab5c, Rab5if, Rab6a, Rab6b, Rab7, Rab7b, Rab8a, Rab8b, Rab9,
Rabac1, Rabep1, Rabep2, Rabepk, Rabgap1, Rabgap1l, Rabgef1, Rabggta, Rabggtb, Rabif, Rabl2, Rabl3, Rabl6, Rac1, Rac2, Rac3, Racgap1, Rack1, Rad1, Rad17, Rad18, Rad21, Rad23a, Rad23b, Rad50,
Rad51, Rad51ap1, Rad51ap2, Rad51b, Rad51c, Rad51d, Rad52, Rad54b, Rad54l, Rad54l2, Rad9a, Rad9b, Radil, Radx, Rae1, Raet1d, Raet1e, Raf1, Rag2, Rai1, Rai14, Rala, Ralb, Ralbp1, Ralgapa1,
Ralgapa2, Ralgapb, Ralgds, Ralgps1, Ralgps2, Raly, Ramac, Ramacl, Ramp1, Ramp2, Ramp3, Ran, Ranbp1, Ranbp10, Ranbp17, Ranbp2, Ranbp3, Ranbp3l, Ranbp6, Ranbp9, Rangap1, Rangrf, Rap1a, Rap1b, Rap1gap,
Rap1gap2, Rap1gds1, Rap2a, Rap2b, Rap2c, Rapgef1, Rapgef2, Rapgef3, Rapgef4, Rapgef6, Rapgefl1, Raph1, Rapsn, Rara, Rarb, Rarg, Rarres1, Rarres2, Rars1, Rars2, Rasa1, Rasa2, Rasa3, Rasa4, Rasal1,
Rasal2, Rasal3, Rasd1, Rasd2, Rasef, Rasgef1a, Rasgef1b, Rasgef1c, Rasgrf1, Rasgrf2, Rasgrp1, Rasgrp2, Rasgrp3, Rasgrp4, Rasl10a, Rasl10b, Rasl11a, Rasl11b, Rasl12, Rasl2-9, Rassf1, Rassf10, Rassf2, Rassf3, Rassf4,
Rassf5, Rassf6, Rassf7, Rassf8, Rassf9, Raver1, Raver2, Rax, Rb1, Rb1cc1, Rbak, Rbbp4, Rbbp5, Rbbp6, Rbbp7, Rbbp8, Rbbp8nl, Rbbp9, Rbck1, Rbfa, Rbfox2, Rbfox3, Rbis, Rbks, Rbl1,
Rbl2, Rbm10, Rbm11, Rbm12, Rbm12b1, Rbm12b2, Rbm14, Rbm15, Rbm15b, Rbm17, Rbm18, Rbm19, Rbm20, Rbm22, Rbm24, Rbm25, Rbm26, Rbm27, Rbm28, Rbm3, Rbm33, Rbm34, Rbm38, Rbm39, Rbm4,
Rbm41, Rbm42, Rbm43, Rbm44, Rbm45, Rbm46, Rbm47, Rbm48, Rbm4b, Rbm5, Rbm6, Rbm7, Rbm8a, Rbms1, Rbms2, Rbms3, Rbmx, Rbmx2, Rbmxl1, Rbmxl2, Rbp2, Rbp4, Rbp7, Rbpj, Rbpjl,
Rbpms, Rbpms2, Rbsn, Rbx1, Rc3h1, Rc3h2, Rcan1, Rcan2, Rcan3, Rcbtb1, Rcbtb2, Rcc1, Rcc1l, Rcc2, Rccd1, Rce1, Rchy1, Rcl1, Rcn1, Rcn2, Rcn3, Rcor1, Rcor2, Rcor3, Rcsd1,
Rd3, Rdh10, Rdh11, Rdh12, Rdh13, Rdh14, Rdh5, Rdh8, Rdm1, Rdx, Rec114, Rec8, Reck, Recql, Recql4, Recql5, Reep1, Reep2, Reep3, Reep4, Reep5, Reep6, Reg4, Rela, Relb,
Relch, Rell1, Rell2, Reln, Relt, Rem1, Rem2, Ren1, Renbp, Rep15, Repin1, Reps1, Reps2, Rer1, Rere, Rerg, Resf1, Resp18, Rest, Ret, Retn, Retreg1, Retreg2, Retreg3, Retsat,
Rev1, Rev3l, Rex1bd, Rex2, Rexo1, Rexo2, Rexo4, Rexo5, Rfc1, Rfc2, Rfc3, Rfc4, Rfc5, Rfesd, Rffl, Rfk, Rflna, Rflnb, Rfng, Rft1, Rftn1, Rftn2, Rfwd3, Rfx1, Rfx2,
Rfx3, Rfx4, Rfx5, Rfx7, Rfx8, Rfxank, Rfxap, Rgcc, Rgl1, Rgl2, Rgl3, Rgma, Rgmb, Rgp1, Rgr, Rgs1, Rgs10, Rgs11, Rgs12, Rgs13, Rgs14, Rgs16, Rgs17, Rgs19, Rgs2,
Rgs20, Rgs22, Rgs3, Rgs4, Rgs5, Rgs6, Rgs7, Rgs7bp, Rgs8, Rgs9, Rgs9bp, Rgsl1, Rhbdd1, Rhbdd2, Rhbdd3, Rhbdf1, Rhbdf2, Rhbdl1, Rhbdl2, Rhbdl3, Rhbg, Rhcg, Rhd, Rheb, Rhebl1,
Rhno1, Rho, Rhoa, Rhob, Rhobtb1, Rhobtb2, Rhobtb3, Rhoc, Rhod, Rhof, Rhog, Rhoh, Rhoj, Rhoq, Rhot1, Rhot2, Rhou, Rhov, Rhox12, Rhox7a, Rhox7b, Rhpn1, Rhpn2, Ribc1, Ribc2,
Ric1, Ric3, Ric8a, Ric8b, Rictor, Rida, Rif1, Rigi, Riiad1, Rilp, Rilpl1, Rilpl2, Rimbp2, Rimbp3, Rimkla, Rimklb, Rims1, Rims2, Rims3, Rims4, Rin1, Rin2, Rin3, Ring1, Rinl,
Rint1, Riok1, Riok2, Riok3, Riox1, Riox2, Ripk1, Ripk2, Ripk3, Ripk4, Ripor1, Ripor2, Ripor3, Ripply1, Ripply2, Ripply3, Rit1, Rita1, Rlbp1, Rlf, Rlim, Rln1, Rln3, Rmc1, Rmdn1,
Rmdn2, Rmdn3, Rmi1, Rmi2, Rmnd1, Rmnd5a, Rmnd5b, Rmp64, Rnase1, Rnase12, Rnase13, Rnase4, Rnase9, Rnaseh1, Rnaseh2a, Rnaseh2b, Rnaseh2c, Rnasek, Rnasel, Rnaset2a, Rnaset2b, Rnd1, Rnd2, Rnd3, Rnf10,
Rnf103, Rnf11, Rnf111, Rnf112, Rnf113a1, Rnf113a2, Rnf114, Rnf115, Rnf121, Rnf122, Rnf123, Rnf125, Rnf126, Rnf128, Rnf13, Rnf130, Rnf135, Rnf138, Rnf138rt1, Rnf139, Rnf14, Rnf141, Rnf144a, Rnf144b, Rnf145,
Rnf146, Rnf149, Rnf150, Rnf151, Rnf152, Rnf157, Rnf166, Rnf167, Rnf168, Rnf169, Rnf17, Rnf170, Rnf181, Rnf182, Rnf183, Rnf185, Rnf186, Rnf187, Rnf19a, Rnf19b, Rnf2, Rnf20, Rnf207, Rnf208, Rnf212,
Rnf213, Rnf214, Rnf215, Rnf216, Rnf217, Rnf220, Rnf222, Rnf224, Rnf225, Rnf227, Rnf24, Rnf25, Rnf26, Rnf31, Rnf32, Rnf34, Rnf38, Rnf39, Rnf4, Rnf40, Rnf41, Rnf43, Rnf44, Rnf5, Rnf6,
Rnf7, Rnf7l, Rnf8, Rnft1, Rnft2, Rngtt, Rnh1, Rnls, Rnmt, Rnpc3, Rnpep, Rnpepl1, Rnps1, Ro60, Robo1, Robo2, Robo3, Robo4, Rock1, Rock2, Rogdi, Rom1, Romo1, Ropn1, Ropn1l,
Ror1, Ror2, Rora, Rorb, Rorc, Rp2, Rp9, Rpa1, Rpa3, Rpain, Rpap1, Rpap2, Rpap3, Rpe, Rpf1, Rpf2, Rpgr, Rpgrip1, Rpgrip1l, Rph3a, Rph3al, Rpia, Rpl10, Rpl10a, Rpl10l,
Rpl11, Rpl12, Rpl13, Rpl13a, Rpl14, Rpl15, Rpl17, Rpl18, Rpl18a, Rpl19, Rpl21, Rpl22, Rpl22l1, Rpl23, Rpl23a, Rpl24, Rpl26, Rpl27, Rpl27a, Rpl28, Rpl29, Rpl3, Rpl30, Rpl31, Rpl32,
Rpl34, Rpl35, Rpl35a, Rpl36, Rpl36-ps4, Rpl36a, Rpl36a-ps1, Rpl37, Rpl37a, Rpl38, Rpl39, Rpl39l, Rpl3l, Rpl4, Rpl41, Rpl5, Rpl6, Rpl7, Rpl7a, Rpl7l1, Rpl8, Rpl9, Rpl9-ps1, Rplp0, Rplp1,
Rplp2, Rpn1, Rpn2, Rpp14, Rpp21, Rpp25, Rpp25l, Rpp30, Rpp38, Rpp40, Rprd1a, Rprd1b, Rprd2, Rprm, Rprml, Rps10, Rps11, Rps12, Rps13, Rps14, Rps15, Rps15a, Rps16, Rps17, Rps18,
Rps18-ps6, Rps19, Rps19bp1, Rps2, Rps20, Rps21, Rps23, Rps23rg1, Rps24, Rps25, Rps26, Rps27, Rps27a, Rps27l, Rps28, Rps29, Rps3, Rps3a1, Rps4x, Rps5, Rps6, Rps6ka1, Rps6ka2, Rps6ka3, Rps6ka4,
Rps6ka5, Rps6ka6, Rps6kb1, Rps6kb2, Rps6kc1, Rps6kl1, Rps7, Rps8, Rps9, Rpsa, Rptor, Rpusd1, Rpusd2, Rpusd3, Rpusd4, Rrad, Rraga, Rragb, Rragc, Rragd, Rras, Rras2, Rrbp1, Rreb1, Rrh,
Rrm1, Rrm2, Rrm2b, Rrn3, Rrp1, Rrp12, Rrp15, Rrp1b, Rrp36, Rrp7a, Rrp8, Rrp9, Rrs1, Rsad1, Rsad2, Rsbn1, Rsbn1l, Rsf1, Rskr, Rsl1, Rsl1d1, Rsl24d1, Rslcan18, Rsph1, Rsph10b,
Rsph14, Rsph3a, Rsph3b, Rsph4a, Rsph6a, Rsph9, Rspo1, Rspo2, Rspo3, Rspo4, Rspry1, Rsrc1, Rsrc2, Rsrp1, Rsu1, Rtbdn, Rtca, Rtcb, Rtel1, Rtf1, Rtf2, Rtkn, Rtkn2, Rtl1, Rtl3,
Rtl5, Rtl6, Rtl8b, Rtl8c, Rtl9, Rtn1, Rtn2, Rtn3, Rtn4, Rtn4ip1, Rtn4r, Rtn4rl1, Rtn4rl2, Rtp4, Rtraf, Rttn, Rubcn, Rubcnl, Rufy1, Rufy2, Rufy3, Rufy4, Rundc1, Rundc3a, Rundc3b,
Runx1t1, Runx2, Runx3, Rusc1, Rusc2, Rusf1, Ruvbl1, Ruvbl2, Rwdd1, Rwdd2a, Rwdd2b, Rwdd3, Rwdd4a, Rxfp2, Rxfp3, Rxfp4, Rxra, Rxrb, Rxrg, Rxylt1, Rybp, Ryk, Ryr1, Ryr2, Ryr3,
S100a1, S100a10, S100a11, S100a13, S100a14, S100a16, S100a2, S100a3, S100a4, S100a5, S100a6, S100a7a, S100a8, S100a9, S100b, S100g, S100pbp, S100z, S1pr1, S1pr2, S1pr3, S1pr5, Saa2, Saa3, Saal1,
Sac3d1, Sack1a, Sack1b, Sack1c, Sack1d, Sack1e, Sack1f, Sack1g, Sack1h, Sacm1l, Sacs, Sae1, Safb, Safb2, Sag, Sall2, Sall3, Sall4, Samd1, Samd10, Samd11, Samd12, Samd13, Samd14, Samd15,
Samd4, Samd5, Samd8, Samd9l, Samhd1, Samm50, Samt3, Samtor, Sanbr, Sap25, Sap30, Sap30bp, Sap30l, Sapcd1, Sapcd2, Sar1a, Sar1b, Saraf, Sardh, Sarm1, Sarnp, Sars1, Sars2, Sart1, Sart3,
Sash1, Sass6, Sat1, Sat2, Satb1, Satb2, Sav1, Saxo1, Saxo2, Saxo4, Saxo5, Saxo6, Saysd1, Sbds, Sbf1, Sbf2, Sbk1, Sbk2, Sbk3, Sbno1, Sbno2, Sbpl, Sbsn, Sbspon, Sc5d,
Scaf1, Scaf11, Scaf4, Scaf8, Scai, Scamp1, Scamp2, Scamp3, Scamp4, Scamp5, Scand1, Scap, Scara3, Scara5, Scarb1, Scarb2, Scarf2, Scart1, Scart2, Sccpdh, Scd1, Scd2, Scd3, Scd4, Scel,
Scfd1, Scfd2, Scg2, Scg3, Scg5, Scgb1a1, Scgb1c1, Scgb2b3, Scgb3a1, Scgn, Schip1, Sclt1, Scly, Scmh1, Scml2, Scml4, Scn1a, Scn1b, Scn2a, Scn2b, Scn3a, Scn3b, Scn4a, Scn4b, Scn5a,
Scn7a, Scn8a, Scn9a, Scnm1, Scnn1a, Scnn1b, Scnn1g, Sco1, Sco2, Scoc, Scp2, Scpep1, Scrg1, Scrib, Scrn1, Scrn2, Scrn3, Scrt1, Scrt2, Sct, Sctr, Scube1, Scube2, Scube3, Scx,
Scyl1, Scyl2, Scyl3, Sdad1, Sdc1, Sdc2, Sdc3, Sdc4, Sdcbp, Sdcbp2, Sdccag8, Sde2, Sdf2, Sdf2l1, Sdf4, Sdha, Sdhaf1, Sdhaf2, Sdhaf3, Sdhaf4, Sdhb, Sdhc, Sdhd, Sdk1, Sdk2,
Sdr39u1, Sdr42e1, Sdr9c7, Sds, Sec11a, Sec11c, Sec13, Sec14l1, Sec14l2, Sec14l3, Sec14l4, Sec14l5, Sec16a, Sec16b, Sec22a, Sec22b, Sec22c, Sec23a, Sec23b, Sec23ip, Sec24a, Sec24b, Sec24c, Sec24d, Sec31a,
Sec31b, Sec61a1, Sec61a2, Sec61b, Sec61bl, Sec61g, Sec62, Sec63, Secisbp2, Secisbp2l, Sectm1a, Sectm1b, Seh1l, Sel1l, Sel1l2, Sel1l3, Selenbp1, Selenbp2, Selenof, Selenoh, Selenoi, Selenok, Selenom, Selenon, Selenoo,
Selenop, Selenos, Selenot, Selenov, Selenow, Sell, Selp, Selplg, Sem1, Sema3a, Sema3b, Sema3c, Sema3d, Sema3e, Sema3f, Sema3g, Sema4a, Sema4b, Sema4c, Sema4d, Sema4f, Sema4g, Sema5a, Sema5b, Sema6a,
Sema6b, Sema6c, Sema6d, Sema7a, Semg1, Senp1, Senp2, Senp3, Senp5, Senp6, Senp7, Senp8, Sephs1, Sephs2, Sepsecs, Septin1, Septin10, Septin11, Septin14, Septin2, Septin3, Septin4, Septin5, Septin6, Septin7,
Septin8, Septin9, Serac1, Serbp1, Serf1, Serf2, Sergef, Serhl, Serinc1, Serinc2, Serinc3, Serinc4, Serinc5, Serp1, Serp2, Serpina3b, Serpina3g, Serpina3i, Serpinb10, Serpinb11, Serpinb1a, Serpinb1c, Serpinb2, Serpinb5, Serpinb6a,
Serpinb6b, Serpinb6c, Serpinb7, Serpinb8, Serpinb9, Serpinb9b, Serpinb9c, Serpinb9d, Serpinc1, Serpine1, Serpine2, Serpinf1, Serpinf2, Serping1, Serpinh1, Serpini1, Sertad1, Sertad2, Sertad3, Sertad4, Sertm1, Sesn1, Sesn2, Sesn3, Sestd1,
Set, Setbp1, Setd1a, Setd1b, Setd2, Setd3, Setd5, Setd6, Setd7, Setdb2, Setmar, Setx, Sez6, Sez6l, Sez6l2, Sf1, Sf3a1, Sf3a2, Sf3a3, Sf3b1, Sf3b2, Sf3b3, Sf3b4, Sf3b6, Sfi1,
Sfmbt1, Sfmbt2, Sfn, Sfpq, Sfr1, Sfrp1, Sfrp2, Sfrp4, Sfrp5, Sfswap, Sft2d1, Sft2d2, Sfta2, Sftpa1, Sftpb, Sftpc, Sftpd, Sfxn1, Sfxn2, Sfxn3, Sfxn4, Sfxn5, Sgca, Sgcb, Sgcd,
Sgce, Sgcg, Sgcz, Sgf29, Sgip1, Sgk1, Sgk2, Sgk3, Sgms1, Sgms2, Sgo1, Sgo2, Sgo2b, Sgpl1, Sgpp1, Sgpp2, Sgsh, Sgsm1, Sgsm2, Sgsm3, Sgta, Sgtb, Sh2b1, Sh2b2, Sh2b3,
Sh2d1a, Sh2d2a, Sh2d3c, Sh2d4a, Sh2d4b, Sh2d5, Sh2d6, Sh2d7, Sh3bgr, Sh3bgrl, Sh3bgrl2, Sh3bgrl3, Sh3bp1, Sh3bp2, Sh3bp4, Sh3bp5, Sh3bp5l, Sh3d19, Sh3gl1, Sh3gl2, Sh3gl3, Sh3glb1, Sh3glb2, Sh3kbp1, Sh3pxd2a,
Sh3pxd2b, Sh3rf1, Sh3rf2, Sh3rf3, Sh3tc1, Sh3tc2, Sh3yl1, Shank1, Shank2, Shank3, Sharpin, Shb, Shbg, Shc1, Shc2, Shc3, Shc4, Shcbp1, Shcbp1l, Shd, She, Shf, Shfl, Shh, Shisa2,
Shisa3, Shisa4, Shisa5, Shisa6, Shisa7, Shisa8, Shisa9, Shisal1, Shisal2a, Shisal2b, Shkbp1, Shld1, Shld2, Shmt1, Shmt2, Shoc2, Shox2, Shpk, Shprh, Shq1, Shroom1, Shroom2, Shroom3, Shroom4, Shtn1,
Siae, Siah1a, Siah1b, Siah2, Siah3, Sidt1, Sidt2, Sigirr, Siglec15, Siglech, Siglecl2, Sigmar1, Sik1, Sik2, Sik3, Sike1, Sil1, Sim1, Sim2, Simc1, Sin3a, Sin3b, Sinhcaf, Sipa1, Sipa1l1,
Sipa1l3, Sir2l1, Siral2, Sirpa, Sirt1, Sirt2, Sirt3, Sirt4, Sirt5, Sirt6, Sirt7, Sis, Sit1, Siva1, Six1, Six2, Six3, Six4, Six5, Six6, Ska1, Ska2, Ska3, Skap1, Skap2,
Ski, Skic2, Skic3, Skic8, Skida1, Skil, Skint9, Skor1, Skor2, Skp1, Skp2, Sla, Sla2, Slain1, Slain2, Slamf7, Slbp, Slc10a3, Slc10a4, Slc10a4-ps, Slc10a5, Slc10a6, Slc10a7, Slc11a1, Slc11a2,
Slc12a2, Slc12a3, Slc12a4, Slc12a5, Slc12a6, Slc12a7, Slc12a8, Slc12a9, Slc13a2, Slc13a3, Slc13a4, Slc13a5, Slc14a1, Slc15a1, Slc15a2, Slc15a3, Slc15a4, Slc15a5, Slc16a1, Slc16a10, Slc16a11, Slc16a12, Slc16a13, Slc16a14, Slc16a2,
Slc16a3, Slc16a4, Slc16a5, Slc16a6, Slc16a7, Slc16a8, Slc16a9, Slc17a1, Slc17a2, Slc17a5, Slc17a6, Slc17a8, Slc17a9, Slc18a1, Slc18a2, Slc18a3, Slc18b1, Slc19a1, Slc19a2, Slc19a3, Slc1a1, Slc1a2, Slc1a3, Slc1a4, Slc1a5,
Slc20a1, Slc20a2, Slc22a1, Slc22a12, Slc22a14, Slc22a15, Slc22a16, Slc22a17, Slc22a20, Slc22a21, Slc22a23, Slc22a27, Slc22a3, Slc22a4, Slc22a5, Slc22a6, Slc22a7, Slc22a8, Slc23a1, Slc23a2, Slc23a3, Slc23a4, Slc24a1, Slc24a2, Slc24a3,
Slc24a4, Slc24a5, Slc25a1, Slc25a10, Slc25a11, Slc25a12, Slc25a13, Slc25a14, Slc25a15, Slc25a16, Slc25a17, Slc25a18, Slc25a19, Slc25a2, Slc25a20, Slc25a21, Slc25a22, Slc25a23, Slc25a24, Slc25a25, Slc25a26, Slc25a27, Slc25a28, Slc25a29, Slc25a3,
Slc25a30, Slc25a31, Slc25a32, Slc25a33, Slc25a34, Slc25a35, Slc25a36, Slc25a38, Slc25a39, Slc25a4, Slc25a40, Slc25a41, Slc25a42, Slc25a43, Slc25a44, Slc25a45, Slc25a46, Slc25a47, Slc25a48, Slc25a5, Slc25a51, Slc25a53, Slc25a54, Slc26a11, Slc26a2,
Slc26a3, Slc26a4, Slc26a5, Slc26a6, Slc26a8, Slc26a9, Slc27a1, Slc27a2, Slc27a3, Slc27a4, Slc27a5, Slc27a6, Slc28a1, Slc28a2b, Slc28a3, Slc29a1, Slc29a2, Slc29a3, Slc29a4, Slc2a1, Slc2a10, Slc2a12, Slc2a13, Slc2a3, Slc2a4,
Slc2a5, Slc2a6, Slc2a8, Slc2a9, Slc30a1, Slc30a10, Slc30a2, Slc30a3, Slc30a4, Slc30a5, Slc30a6, Slc30a7, Slc30a9, Slc31a1, Slc31a2, Slc32a1, Slc33a1, Slc33a2, Slc34a2, Slc34a3, Slc35a1, Slc35a2, Slc35a3, Slc35a4, Slc35a5,
Slc35b1, Slc35b2, Slc35b3, Slc35b4, Slc35c1, Slc35d1, Slc35d2, Slc35d3, Slc35e1, Slc35e2, Slc35e3, Slc35e4, Slc35f1, Slc35f2, Slc35f3, Slc35f4, Slc35f5, Slc35f6, Slc35g1, Slc35g2, Slc35g3, Slc35h1, Slc36a1, Slc36a2, Slc36a4,
Slc37a1, Slc37a2, Slc37a3, Slc37a4, Slc38a1, Slc38a10, Slc38a11, Slc38a12, Slc38a2, Slc38a3, Slc38a4, Slc38a5, Slc38a6, Slc38a7, Slc38a8, Slc38a9, Slc39a1, Slc39a10, Slc39a11, Slc39a13, Slc39a14, Slc39a2, Slc39a3, Slc39a4, Slc39a5,
Slc39a6, Slc39a7, Slc39a8, Slc39a9, Slc3a1, Slc3a2, Slc40a1, Slc41a1, Slc41a2, Slc41a3, Slc43a1, Slc43a2, Slc43a3, Slc44a1, Slc44a2, Slc44a3, Slc44a4, Slc44a5, Slc45a1, Slc45a3, Slc45a4, Slc46a1, Slc46a3, Slc47a1, Slc47a2,
Slc48a1, Slc49a3, Slc49a4, Slc4a1, Slc4a10, Slc4a11, Slc4a1ap, Slc4a2, Slc4a3, Slc4a4, Slc4a5, Slc4a7, Slc4a8, Slc50a1, Slc51a, Slc51b, Slc52a2, Slc52a3, Slc5a1, Slc5a10, Slc5a11, Slc5a2, Slc5a3, Slc5a4a, Slc5a5,
Slc5a6, Slc5a8, Slc5a9, Slc60a1, Slc60a2a, Slc60a2b, Slc60a2c, Slc61a1, Slc66a1, Slc66a2, Slc66a3, Slc67a1, Slc67a2, Slc68a1, Slc68a2, Slc6a12, Slc6a13, Slc6a14, Slc6a15, Slc6a16, Slc6a17, Slc6a19, Slc6a2, Slc6a20a, Slc6a20b,
Slc6a21, Slc6a3, Slc6a4, Slc6a5, Slc6a6, Slc6a7, Slc6a8, Slc6a9, Slc71a2, Slc72a1, Slc75a1, Slc7a1, Slc7a10, Slc7a11, Slc7a14, Slc7a15, Slc7a2, Slc7a3, Slc7a4, Slc7a5, Slc7a6, Slc7a6os, Slc7a7, Slc7a8, Slc7a9,
Slc8a2, Slc8a3, Slc8b1, Slc9a1, Slc9a2, Slc9a3, Slc9a4, Slc9a5, Slc9a8, Slc9a9, Slc9b1, Slc9b2, Slc9c1, Slc9d1, Slco1a1, Slco1a5, Slco1a6, Slco1a7, Slco1b2, Slco1c1, Slco2a1, Slco2b1, Slco3a1, Slco4a1, Slco4c1,
Slco5a1, Slf1, Slf2, Slfn2, Slfn3, Slfn4, Slfn5, Slfn8, Slfn9, Slirp, Slit1, Slit2, Slit3, Slitrk1, Slitrk2, Slitrk3, Slitrk4, Slitrk5, Slitrk6, Slk, Slmap, Slpi, Sltm, Slu7, Slurp1,
Slx1b, Slx4, Slx4ip, Slx9, Smad1, Smad2, Smad3, Smad4, Smad5, Smad6, Smad7, Smad9, Smagp, Smap1, Smap2, Smarca1, Smarca4, Smarca5, Smarcad1, Smarcal1, Smarcb1, Smarcc1, Smarcc2, Smarcd1, Smarcd2,
Smarcd3, Smarce1, Smbd1, Smc1a, Smc1b, Smc2, Smc3, Smc4, Smc5, Smc6, Smchd1, Smco2, Smco4, Smcp, Smcr8, Smdt1, Smg1, Smg5, Smg6, Smg7, Smg8, Smg9, Smim1, Smim10l1, Smim10l2a,
Smim11, Smim12, Smim13, Smim14, Smim15, Smim17, Smim18, Smim19, Smim20, Smim22, Smim24, Smim26, Smim29, Smim3, Smim30, Smim33, Smim35, Smim40, Smim41, Smim43, Smim45, Smim5, Smim7, Smim8, Smlr1
